Cell type: Immune cells, Epididymis
Species: Homo sapiens
Database: singleCellBase
Papers: An atlas of human proximal epididymis reveals cell-specific functions and distinct roles for CFTR
Tissue: Epididymis

Markers, PMID 32855272 (1):
- FCER1G (Fc epsilon receptor Ig)
